beta-D-glucose
Homo sapiens, DSigDB

Evidence: Therapeutic Target Database

Inhibitor (4):
AMY2A, GCK, PTGS1, PYGM
